Gene list: hsa-miR-4290
Species: Homo sapiens
Database: Harmonizome dataset TargetScan Predicted Conserved microRNA Targets
Link: http://www.targetscan.org/cgi-bin/targetscan/vert_70/targetscan.cgi?mirg=hsa-miR-4290
Set type: microRNA
Association: target gene-microRNA associations predicted using conserved miRNA seed sequences
Measurement: association by computational motif search

Genes (251):
TMEM169, WHR1, AKIRIN2, HS3ST1, ZNF655, WNT9B, IP6K1, LZTS3, MTAP, PRPH2, ZFYVE9, FBRS, LRTM2, COPS3, YWHAH-AS1, FNDC5, PLCB3, TMEM239, PPP1R9B, CTIF, NPAS4, SLC43A1, MATCAP1, ETS1, ENOX2,
THRAP3, MAT2A, B3GAT3, MARK2, ETV6, MAPKBP1, ADAM11, ARPC4-TTLL3, GYS1, RNLS, PITPNM2, SEPTIN3, SMPD3, PODXL, MAD2L2, PCDHGB3, CLCF1, PCDHGA11, VPS11, PCDHGA12, PCDHGB2, PCDHGB1, PCDHGB6, PCDHGB5, PCDHGB4,
PCDHGB7, PCDHGC3, PCDHGA2, PCDHGA10, PCDHGA3, LPIN3, PCDHGA1, PCDHGA6, PCDHGA7, PCDHGA4, PCDHGA5, FBXL8, PCDHGC4, PCDHGA8, PCDHGA9, SYK, PCDHGC5, ZNF865, CDK16, PRDM12, CFL1, TRAF4, MIDN, ACP7, SERPINF2,
NUFIP2, JPH3, HES7, KCNIP3, ZFAND6, FOXJ2, AGPAT1, BCKDK, UBE2Z, UNK, DHCR24, GRID1, AGPAT4, BAHD1, DLGAP4, LRRC8A, KDM4A, KIAA0319, QSOX1, LOC100130357, DGKE, KMT2D, HOXB8, ZCCHC24, GLYR1,
FOXP1, TMEM107, MTPN, CTDSP2, CRTC2, PIP5K1A, SNPH, PRDX2, ELMOD2, DNAJB1, ANKRD52, SLC39A1, TK2, NYAP1, ANK2, EGLN2, CAMK2G, MYRF, CCM2L, MTMR12, ZHX2, C1QTNF5, FAM53C, PIK3R3, ZFHX2,
MPP2, UBALD2, RBM8A, FBXW2, MAPK1IP1L, TIMM17B, SYT7, TLCD2, ACACA, ZNF423, COG3, CORO1C, DCP2, LIN7C, EHF, SZRD1, DYRK1A, VPS37D, MFRP, SPCS3, ARHGEF25, PSCA, TEX261, TMEM260, DCAF10,
RGS9BP, CD72, LRP1, TRIM39, EML6, WDTC1, CNNM1, GET4, NIPAL3, TM9SF4, SCARF2, HEPHL1, GDF11, ASIC1, TMEM164, TMEM132B, NECTIN4, ARHGEF17, LMX1B, PRPF40A, MBD2, ZNF275, GID4, PIM1, EIF5A,
RFWD3, PTP4A1, MEX3A, KALRN, KIF1C, KANK4, VGLL4, PCDH20, C2CD2L, GNB2, EIF4EBP2, GPR173, SMG5, CAMTA2, RUNDC3A, PDZD4, TBC1D8B, MUC21, CYTH4, MICOS13, RHOB, ELFN2, TSPYL2, C1orf21, SLC48A1,
WWC1, MRTFA, ATG12, RHOV, MRPL42, AGAP2, IER5L, SCRT1, KRI1, PAPPA, ATG13, AAK1, ELAPOR1, FRMPD4, NFIB, VDR, XYLT1, SCML4, USP7, RICTOR, THSD4, JADE2, FBXL16, ZFYVE27, USB1,
TNPO2, HIPK2, SLC8A2, FOXN3, SAMD4B, TMEM178B, NXPH3, EEF2K, ADCY6, POU2F1, CYB561D1, STAMBP, ATP2B2, SRRM4, N4BP3, WNT5A, NFIX, OPCML, EFR3B, DCUN1D5, FAM78A, COX15, USF3, FMNL3, CHD5,
WASF2
